microRNA set: GO0048643 positive regulation of skeletal muscle tissue development
Species: Mus musculus
Database: miEAA, miRWalk GO mature

microRNAs (10):
mmu-miR-425-5p, mmu-miR-17-5p, mmu-miR-27b-3p, mmu-miR-181a-5p, mmu-miR-24-3p, mmu-miR-223-3p, mmu-miR-26a-5p, mmu-miR-7b-5p, mmu-miR-136-5p, mmu-miR-30e-5p
